RNA-templated DNA biosynthetic process
Arabidopsis thaliana, Gene Ontology annotations

A DNA biosynthetic process that uses RNA as a template for RNA-dependent DNA polymerases (e.g. reverse transcriptase) that synthesize the new strand.

Identifier: GO:0006278
Synonyms: RNA-dependent DNA biosynthetic process
Parent terms: is a DNA biosynthetic process
Child terms with annotated genes: telomere maintenance via telomerase (12)
Aspect: biological process
Evidence codes: IEA electronic annotation

Genes annotated directly: involved in, IEA (7):
matK, AT1G59265, AT1G58889, AT5G04050, RE2, MATR, AT1G74350

Further genes annotated to more specific terms (12):
- AT1G52950 (Nucleic acid-binding, OB-fold-like protein)
- AT3G03920 (H/ACA ribonucleoprotein complex, subunit Gar1/Naf1 protein)
- RAD50 (DNA repair-recombination protein (RAD50))
- AT5G18180 (H/ACA ribonucleoprotein complex, subunit Gar1/Naf1 protein)
- RPA70D (Replication factor-A protein 1-like protein)
- RPA70C (Replication factor-A protein 1-like protein)
- TERT (telomerase reverse transcriptase)
- RPA70B (RPA70-kDa subunit B)
- AT4G19130 (Replication factor-A protein 1-like protein)
- AT2G05642 (Nucleic acid-binding, OB-fold-like protein)
- ATR (Ataxia telangiectasia-mutated and RAD3-like protein)
- RPA1A (replication protein A 1A)
